Mild conductive hearing impairment
Homo sapiens, Human Phenotype Ontology gene annotations

A mild form of conductive hearing impairment.

Identifier: HP:0008598
Synonyms: Conductive hearing loss, mild
Parent terms: is a Conductive hearing impairment; is a Mild hearing impairment

Genes with this phenotype in their diseases (2):
- CTSK (cathepsin K): Pycnodysostosis (ORPHA:763, frequent)
- DHRS3 (dehydrogenase/reductase 3): craniosynostosis-scoliosis syndrome (OMIM:621499, 1/1)
